# Plexin-D1 Signaling

Organism: Homo sapiens
Source: Harmonizome dataset PID Pathways
Set type: pathway
Association: protein-pathway associations from curated pathways
Measurement: association by literature curation

Genes (23):
ARF6, IQSEC1, ITGA1, ITGA10, ITGA11, ITGA2, ITGA3, ITGA4, ITGA5, ITGA6, ITGA7, ITGA8, ITGA9, ITGAV, ITGB1, NRP1, PIP5K1B, PLXND1, RND2, RRAS, SEMA3C, SEMA3E, SEMA4A

Link: http://public.ndexbio.org/#/network/e3068f36-6194-11e5-8ac5-06603eb7f303
